# PMC4596691-pone.0140049.s007.xlsx-Unstimulated DE genes-Down-regulated

Organism: Homo sapiens
Source: Enrichr library Rummagene signatures
Set type: gene sets mined from supplementary tables of open-access papers
Resource: https://rummagene.com/

Labelled down (21):
ABCC4, ADAMTSL2, CDK5R1, CSPG5, DACH1, EDA2R, FBLN7, FMNL3, MAN1C1, MMP28, PALD1, PFKFB3, PTK2, PTPRK, RASL10B, RLN1, RLN2, SMAD7, TGFA, TIPE1, ZNF853

Study: PMC4596691
